microRNA set: DNAJC3
Species: Homo sapiens
Database: miEAA, miRTarBase mature

microRNAs (24):
hsa-miR-127-5p, hsa-miR-181a-2-3p, hsa-miR-192-5p, hsa-miR-200c-3p, hsa-miR-24-3p, hsa-miR-30a-5p, hsa-miR-335-5p, hsa-miR-376a-5p, hsa-miR-3928-5p, hsa-miR-4284, hsa-miR-4435, hsa-miR-4733-5p, hsa-miR-4755-3p, hsa-miR-4764-3p, hsa-miR-485-5p, hsa-miR-543, hsa-miR-544a, hsa-miR-548av-5p, hsa-miR-548k, hsa-miR-5693, hsa-miR-6079, hsa-miR-6806-3p, hsa-miR-8054, hsa-miR-8060
